# Mammary epithelial cells

Organism: Mus musculus
Source: PanglaoDB
Organ: Mammary gland
Germ layer: Mesoderm

Canonical markers (31):
- Cdh1 (cadherin 1)
- Csn1s2a (casein alpha s2-like A)
- Padi2 (peptidyl arginine deiminase, type II)
- Wap (whey acidic protein)
- Krt5 (keratin 5)
- Csn3 (casein kappa)
- Ffar1 (free fatty acid receptor 1)
- Mmp14 (matrix metallopeptidase 14 (membrane-inserted))
- Stat3 (signal transducer and activator of transcription 3)
- Ano1 (anoctamin 1, calcium activated chloride channel)
- Irf6 (interferon regulatory factor 6)
- Wfdc18 (WAP four-disulfide core domain 18)
- Serpinb5 (serine (or cysteine) peptidase inhibitor, clade B, member 5)
- Tox3 (TOX high mobility group box family member 3)
- Runx2 (runt related transcription factor 2)
- Pygo2 (pygopus 2)
- Slc30a2 (solute carrier family 30 (zinc transporter), member 2)
- Lif (leukemia inhibitory factor)
- Krt19 (keratin 19)
- Cldn1 (claudin 1)
- Nnmt (nicotinamide N-methyltransferase)
- Krt8 (keratin 8)
- Cited1 (Cbp/p300-interacting transactivator with Glu/Asp-rich carboxy-terminal domain 1)
- Btn1a1 (butyrophilin, subfamily 1, member A1)
- Krt18 (keratin 18)
- Csn2 (casein beta)
- Krt7 (keratin 7)
- Krt14 (keratin 14)
- Csn1s1 (casein alpha s1)
- Sult1e1 (sulfotransferase family 1E, member 1)
- Prlr (prolactin receptor)

Other markers (14):
Cldn4, Nedd9, Piezo1, Lsr, Kdm3a, Aldh1a3, Rarres1, Btn2a2, Abcg2, Pip, Sgms2, Krt17, Foxp4, Wnt5b
